Organism: Xenopus laevis
Source: Gene Ontology annotations
Aspect: biological process
Evidence codes: IMP mutant phenotype

Genes annotated directly (1):
- adprhl1.L (ADP-ribosylhydrolase like 1 L homeolog): acts upstream of or within, IMP (part of cardiac ventricle development; part of heart development) PMID:32726316

GO term: ventricular cardiac myofibril assembly
The process whose specific outcome is the progression of the ventricular cardiac myofibril over time, from its formation to the mature structure. A cardiac myofibril is a myofibril specific to cardiac muscle cells.
Identifier: GO:0055005
Synonyms: ventricular heart myofibril development
Parent terms: is a cardiac myofibril assembly; part of ventricular cardiac muscle cell development
